rhabdomyolysis, susceptibility to, 1
Homo sapiens, GenCC gene-disease validity submissions

Identifier: MONDO:0859371

Genes (1):
- OBSCN (obscurin, cytoskeletal calmodulin and titin-interacting RhoGEF): strong (autosomal recessive, Labcorp Genetics (formerly Invitae)) PMID:34957489
